GO term: inositol hexakisphosphate binding
Species: Mus musculus
Database: Gene Ontology annotations
Description: Binding to inositol hexakisphosphate.
Identifier: GO:0000822
Synonyms: InsP6 binding; IP6 binding
Parent terms: is a anion binding; is a alcohol binding
Aspect: molecular function
Evidence codes: IBA biological aspect of ancestor; IEA electronic annotation; ISO sequence orthology; ISS sequence or structural similarity

Genes annotated directly (5):
- Itpr3 (inositol 1,4,5-triphosphate receptor 3): enables, ISO
- Snap91 (synaptosomal-associated protein 91): enables, ISO
- Gle1 (GLE1 RNA export mediator): enables, IBA
- Xpr1 (xenotropic and polytropic retrovirus receptor 1): enables, ISS; IEA; ISO
- Mtor (mechanistic target of rapamycin kinase): enables, ISS; IEA; ISO
